microRNA set: GO0019899 enzyme binding
Species: Rattus norvegicus
Database: miEAA, miRWalk GO mature

microRNAs (24):
rno-let-7a-5p rno-let-7d-5p rno-let-7e rno-let-7e-5p rno-miR-132-3p rno-miR-15a-5p rno-miR-16-5p rno-miR-199a-5p rno-miR-21-5p rno-miR-26b-5p rno-miR-27a-3p rno-miR-27b-3p rno-miR-290 rno-miR-30a-5p rno-miR-30b-5p rno-miR-30c-5p rno-miR-30d-5p rno-miR-30e-5p rno-miR-322-5p rno-miR-34a-5p rno-miR-494-3p rno-miR-499-5p rno-miR-543-5p rno-miR-7a-5p
